RDH12 (Homo sapiens): relations recorded in curated interaction databases

RDH12 interacts with AGFG1 (BioGRID) [PMID 26186194]; AGPAT1 (BioGRID) [PMID 33961781]; ANXA8 (IntAct/BioGRID) [PMID 21988832]; ANXA8L1 (BioGRID) [PMID 21988832]; ARFGAP1 (BioGRID) [PMID 26186194]; ARPIN (IntAct/BioGRID) [PMID 26186194, 28514442, 33961781]; BUB1 (IntAct/BioGRID) [PMID 21988832]; C18orf21 (BioGRID) [PMID 33961781]; CCDC25 (BioGRID) [PMID 26186194]; CCR1 (BioGRID) [PMID 33961781]; CFTR (IntAct) [PMID 35156780]; CHMP4A (BioGRID) [PMID 33961781]; CTH (IntAct/BioGRID) [PMID 28514442]; EFHD2 (BioGRID) [PMID 33961781]; EIF4EBP2 (IntAct/BioGRID) [PMID 28514442, 33961781]; LASP1 (IntAct/BioGRID) [PMID 26186194, 28514442, 33961781]; MAP1LC3A (IntAct/BioGRID) [PMID 21988832]; MBNL1 (BioGRID) [PMID 33961781]; NME2P1 (IntAct/BioGRID) [PMID 26186194, 28514442, 33961781]; OR2A4 (BioGRID) [PMID 33961781]; PDXP (BioGRID) [PMID 33961781]; PEX19 (IntAct/BioGRID) [PMID 26186194, 28514442, 33961781]; PINK1 (BioGRID) [PMID 33961781]; PLEKHA7 (IntAct/BioGRID) [PMID 32296183]; PMVK (IntAct/BioGRID) [PMID 28514442].
RDH12 interacts with PPP2R2B (BioGRID) [PMID 33961781]; RANBP3 (BioGRID) [PMID 33961781]; RBPMS (IntAct/BioGRID) [PMID 25416956, 25910212]; RNF123 (IntAct/BioGRID) [PMID 26186194, 28514442, 33961781]; SSUH2 (BioGRID) [PMID 33961781]; STAMBP (IntAct/BioGRID) [PMID 28514442, 33961781]; STX17 (BioGRID) [PMID 33961781]; TES (IntAct/BioGRID) [PMID 28514442, 33961781]; TKFC (IntAct/BioGRID) [PMID 26186194, 28514442, 33961781]; TSPAN15 (BioGRID) [PMID 33961781]; TSPAN5 (IntAct/BioGRID) [PMID 26186194, 28514442, 33961781]; TTYH1 (BioGRID) [PMID 33961781]; UBAC1 (BioGRID) [PMID 26186194]; UBC (IntAct) [PMID 20006610]; UBE2D2 (BioGRID) [PMID 26186194]; UBE2E3 (IntAct/BioGRID) [PMID 26186194, 28514442, 33961781]; UBE2T (BioGRID) [PMID 26186194, 33961781]; ZBTB8OS (BioGRID) [PMID 26186194]; ZC3HC1 (BioGRID) [PMID 33961781].